superficial stratum of r3Tr
Mus musculus (genes given as human orthologs), Harmonizome dataset Allen Brain Atlas Adult Mouse Brain Tissue Gene Expression Profiles

Set type: tissue
Association: gene-tissue associations by differential expression of gene across tissues
Measurement: gene expression by in situ hybridization

High expression (1047):
DENND6A RENBP HCCS TFPI2 SAMD4A CGRRF1 PTHLH MTO1 GPAA1 NRM ARPC5L CPLANE2 SEC13 NDUFS6 IRF1 KMT2B ZNF292 HOGA1 CXCR6 RNF216 JMY CDC25A SRGAP1 COPS9 SDR9C7
CDK1 TOP1MT FHIP2A LZTS2 PRR5L RAB38 CBLC RILP BARX1 MRPL27 MGAT3 ASB13 MYH4 ZNF48 TFDP2 GLP2R POLR2J DNAJC18 ZMAT1 ADAMTS14 COLEC10 PLGRKT GMDS SRPRA CDHR3
RAB10 IRAG2 MISP DHX38 RUNDC1 MSTN TGFBRAP1 COX11 NRG2 CRACR2B PKN3 FOXD3 UPK1A CSTPP1 RBM18 NHLRC3 IHH UFM1 PKD2L1 DRAXIN RSPO4 SYPL2 TLX1 CABP2 IPO11
PCDHGB5 RNF24 IFT52 TSPO2 GMNN B4GALT2 POLR1E LRP2BP TBC1D15 GJB5 PSTPIP2 PLS1 PC FNTB CRYBB1 CDK2 PI4K2A KCNAB3 S100A3 GPR84 TMEM234 PLCD4 LSS CSAD KRTDAP
EGFL8 BCL2L15 PGLS TMEM151B GUCY2F BPIFC MMS22L FAF1 PTTG1 NR6A1 CCR1 TPRA1 TSEN15 ADCY4 ADAMTSL3 HMGXB4 LTV1 ANKH S100G SLC44A1 FCER1A HIP1 UVRAG TEAD2 FKBP7
PROCR TLCD3B EML4 ANKRD13C HEATR3 CBX4 FAP SLA2 EVI2A ACAP3 PCID2 MARVELD3 PTPMT1 SSC4D PRDM15 F10 TSEN2 ADSS1 COQ10A DDA1 TNFRSF13B SLC9A1 ZNF454 NUP42 LMOD2
C19orf25 CCDC77 ZFYVE1 NFS1 PRPS2 FRAT2 RRP36 GEN1 COPS7B ANKIB1 EIF4G2 GTF2B ELMOD3 ZZZ3 SMIM8 CRISP2 TSLIG3C PPP2R5E USH2A CTIF ZCWPW2 TSC22D2 COMMD5 USP36 HIGD1B
TEFM ERI2 REEP3 SURF2 TMEM71 UBD GEMIN7 PLK4 STAC2 ABCF2 DNMBP SPATA6 TRABD CYP4F8 IQCF5 UBE4B VARS2 EIF1AY CTNNAL1 PIGZ HAPLN4 PHGDH MTHFD1L MSANTD1 MUCL3
ZNF212 MRPL45 MYRF SCRT1 TMC2 RHBDD3 CLEC4A FBXW5 TMEM50B FOXD4 LOC102723545 SOWAHB IL12RB2 INKA1 G6PC2 CCDC137 ARL5A SSTR3 MMP12 FUT7 TRIM37 OMA1 CEP192 OSBPL6 SSRP1
CR2 LAMTOR4 NACC2 CTR9 RUVBL1 YWHAQ LIN28A RPL24 TIMM50 TLR7 CHST3 MUM1 HNRNPM TAF3 KAZALD1 POLR3G PRKCQ OSGIN1 ECSCR RNF126 USP42 PHOX2B HSD17B13 SIRT4 EMID1
APEX1 ERMARD FAHD1 ZMAT2 KANK4 ZCCHC7 RANBP3 XPO4 JMJD6 TTLL1 TOM1L2 MEIS3 RMDN2 SPTA1 BAX XAB2 FKBP10 VSNL1 ZBTB12 AP5Z1 TRAF3IP3 SEC11C LITAF WDR19 HAPLN1
IVD PDE3A BRICD5 ZBTB22 MAB21L1 OCA2 SLC12A2 PGLYRP2 TBCB PRDM14 GJB1 GPHN IRAK3 CTSB PKLR IRX3 PROX2 PIK3R6 MRPS12 APOC2 TIPIN BCL2A1 POC5 MTRR NEK3
GNPAT FBLN2 TMEM242 RHOBTB1 GSX2 ANKRD26 SLC45A4 LRRC8E LRIG2 DPPA4 ERICH1 ZNF354C TAF6L PCDHB11 BAZ2A ZNF622 ALDH18A1 NDUFB3 AMDHD2 NECAB2 FLI1 ARFGEF2 TRIM68 VWA2 LRRIQ3
GGACT SIRT2 PTCD3 ACBD6 TOP1 IQSEC3 ACSL6 C2CD3 PPAN NQO2 NECTIN4 IFT88 ARR3 DCAF5 SCN4B SARM1 SLCO4A1 ERCC6L2 KIAA1614 ZZEF1 CBX3 LRIG3 CTSE CHST4 TIMM10B
ATP12A HMOX2 GPR68 GNPDA1 INTS1 MCOLN3 PAPSS1 IL15RA XAF1 GAS2 RASSF7 GALNT11 GFOD2 SPIRE1 TGFBR2 UGT2A3 CNFN ZFTA MTF2 TMCC3 CCSER2 CARNS1 DAAM2 NEK4 FRMD5
LOC728637 TMEM63A HNRNPA2B1 SLC16A11 KLC4 PYCR3 MAFB CEP250 C6orf47 FGD4 SPRTN FAM234A HOXD9 ST8SIA1 PEAR1 PPP1R14A SYNCRIP REX1BD CCHCR1 ANXA9 ESYT1 ASB6 PRRT3 BCO1 LEPROTL1
FBXO36 SELENOT VPS33B EIF4EBP3 SZRD1 PSTK BCAN TXNIP QRSL1 TICRR VGLL4 BFAR STAP1 NR1D2 ASPNAT RGCC CST9L CIMAP1A GGH CFAP53 SLC16A6 MARCHF2 SLC7A7 C19orf81 KCNV1
STOML2 ITGB4 ZBTB35 MAPK8 BRMS1L CAVIN3 NIFK F9 TUBA1B GP2 CYB5R2 SFRP1 CSRNP1 LYSMD2 NUP214 CARD9 BPGM EXO5 PDE6D GNPTAB IQSEC1 THOC1 SNPH SLC25A12 RASSF10
DOK7 MTRES1 SMIM3 PFDN4 LIMA1 KCNK15 P2RY1 TCHP EFCAB6 TNF TSPAN17 SPATA20 TIMM8B NDE1 ZNF654 TNNI2 GIGYF2 IGFBP7 UBAP1 ANKRD11 SVIP VIPR2 ST8SIA6 MPPE1 SEC14L3
HMG20B POLG2 ZBTB21 REEP4 C6orf120 PIK3R5 MTA3 PIK3C2B CCDC85B MYDGF FBXO4 JHY MBP MGAT4B GBGT1 SHARPIN ST3GAL6 HAUS3 RBSN MTREX OR51F2 TRAF2 CBX8 LCN8 CST8
ZNF24 TAL2 BMPR1A SEPTIN10 NDUFV3 TMCC2 ADI1 GPT TSPYL4 GLRX NUAK1 ACER3 USP25 EDARADD POU3F2 NR2C2AP DNLZ MORC4 TRIM33 EIF6 RBM19 KIF12 VPS50 FARSA PGK1
SNX27 CFAP263 GLI2 PCDHA12 CMC1 PLEKHH1 BTRC POLG BCL9L BEND7 TEX30 STK35 CSNK2B LMTK1 TOGARAM1 CCDC120 MAP1A VPS37C FN1 ACO2 CDC42BPG AP1M1 CA14 TXK PIGH
GNRHR SCP2 KIF13B NHERF2 LILRA5 ENKD1 DPP4 GATM SPR ADGRG2 TNFRSF21 LEMD2 ACADSB BCL7B PICK1 NCAPD2 CD300LB VEGFA VPREB3 DKK1 CERS2 GOLT1B ATPSCKMT SLC22A6 THG1L
MIB2 SYDE1 HOXC4 CKM LDLRAP1 SART3 MYH11 CDC42EP1 KCNE4 TCAIM DBP TMEM128 SHOX2 ADCY3 CMTM5 SEPTIN14 NFASC TCAP VNN1 ADCY7 SNAP25 CCDC83 GTF2F2 SDHAF2 TEX9
TMEM255B MMP8 PIGM PSCA CFAP184 FOXR2 LRRC59 CCDC22 ULK1 VAMP7 RMND1 ATP1A4 PHF21B PRDX1 SDHA SUN5 FGF18 TMPRSS6 DLX3 ASXL2 SCN3A SLC35A3 GAS1 KCNQ4 FLYWCH1
ZDHHC1 MYO1G ZNF605 BLNK TNK2 ZFAND1 NDUFV1 NDRG1 ZFP41 MOGAT1 KDM8 INHBB FTSJ1 HAS3 GLUL ALKBH6 EBF3 PPY KASH5 ERCC4 PACSIN2 EFCAB14 TBC1D10B UCMA ABTB1
CYP27A1 H2AJ ARHGAP22 VAMP1 NAALAD2 TSACC INTS2 CLTA NUDT4 TOR1B CDK16 HABP4 IL17A WNT11 GPR137 L3MBTL4 ZNF438 DHCR7 BLVRA TMEM143 RABGEF1 PMP22 AZI2 SPTB SPEM2
HAPLN2 ERBB3 APP KCNJ13 NLRP10 SLC9A4 CD302 TK1 TIFAB THEM6 TBC1D31 GPR3 UBXN2A SCAMP1 PAX8 TMEM97 RALGAPA1 RTP4 TMEM267 GSR HCRTR2 CPA6 MIDEAS SLC45A3 ANK1
SPAG9 PCNA MEGF11 GUCA1B SYT3 CHMP1A PRX PRUNE2 MTAP MAPK6 SIGLEC1 UBE2F NSUN3 HOXC5 DLAT ELOVL1 MECR TANGO2 PSAT1 PAFAH2 KIAA0513 ENTREP2 ERBB4 BRF2 TAF1C
GSN MATN1 ACTB CENPQ KCTD15 RABL2A FBLN7 TSPAN3 FBXO2 GPC5 MLXIPL MNS1 APLNR RNASEH2A ACTBL2 WFDC9 ARMH4 LCK STPG4 TMEM132C NFE2 NAV1 ARRDC3 ABLIM2 VPS52
KHK PIK3CA ZNF750 MAP2K6 SLC38A9 FNTA BAZ1B SBNO1 LRFN4 CD177 CCL20 TMT1B FAM120A CAPN13 SERPINB12 CSF1 EIF3A TEN1 ETHE1 ALLC TXN ISYNA1 LOC100652824 OR7C1 PVALB
HBP1 PWWP3B MRPL20 ODAD3 MED4 NSUN5 DET1 CASK FIZ1 BAMBI PPARG RBMX PACS2 NLRP4 CD200R1 GPANK1 SPICE1 DNAJC8 PARVA RNASE11 MAP1B ABRAXAS1 RALGDS MYCL ITGB1BP2
TMEM60 ACSS2 ENPP6 CGAS TRIM71 YIF1A STK33 SCYL1 HSPA4L GLUD1 MECOM AIFM1 GM2A PGAP6 RAP1GDS1 UBIAD1 ZC3H12C ATAD2B SLC38A1 RETSAT PPIB EIF2B3 CNTNAP4 ATP8B2 ACBD7
SLFN5 STAT3 GJC3 PSMB5 FASTKD1 CDS1 ZMYM1 KCNIP1 CLGN TMEM26 COX16 ZNF613 LYSMD1 GTPBP3 MOBP TRIM26 NFKBIE PFN2 CAPN2 CPM EPCAM TDRD9 SCN1A GNG11 ANTXR2
MAP7 NRN1L LYPD5 ZNF366 LAPTM5 CMTM3 CD3D SH3TC2 ZNF503 CWF19L2 PELI3 KIF26B PGAP1 ASIC1 IL17RD PRIM1 ADAMTS15 TULP1 RNF208 GCLC DHX57 MYBBP1A HOXA9 CEACAM1 KHDC4
CYP1A2 LMO2 FAM168B PCDHB3 ATP5MF KIAA0930 COQ10B KCNJ10 FBXO31 S1PR2 PLP1 ZFP62 HINT2 SMC5 DPF2 PCDHB15 HGSNAT THOP1 RFK FKBP14 AP5S1 NAA30 S100B SIRT5 TSPAN9
TUT1 ARL13B CPB1 DND1 ZNF566 SELENOP GHITM CXCL12 FBXL20 GSTM4 FBXO40 CADPS DCTD MMACHC LRRN4CL NDUFA12 HIF1AN DUSP12 GNAZ TKFC AMOTL2 NOTO RNF20 CASS4 SF3B4
CRIP3 SCRN2 SPIRE2 TMEM202 AFG1L SLC16A4 NUBP1 FGFRL1 ACSF3 BNIP3 QKI TTC21B BRCC3 SRPK3 RNF157 GDAP2 ALS2 UGT1A3 RHBDF2 RARS2 TADA1 EDF1 PLEKHG6 PCOLCE2 HINFP
INTS3 RASSF8 NOL6 ORC5 ANO4 RETN THBS2 MRPL16 ARHGAP17 GRAMD1B FAM89B C1orf35 EIF2B4 TGM4 FNDC4 COX19 NOTCH3 KIAA2013 ABHD16A ATP5MG LHX4 MYORG ZNF598 GDF7 TRPM2
RFTN2 OLFML1 HECTD1 TRNAU1AP ZNF274 ZDHHC3 CNN3 RCBTB1 EGLN3 PRELID3A EVI2B CLPTM1 LGI2 CYP2F1 SLC25A10 NRN1 SLC22A8 AIPL1 TMEM174 ADAP2 YJU2B TMEM245 TCHHL1 TSPAN32 SLC12A7
TIRAP DYNLT2B CPSF2 OSBPL9 SMYD4 SENP1 ZNF846 SPARCL1 TSC1 GFM2 BNIPL UGT1A6 TNS4 E2F4 NOL10 TRMT5 LYZL1 ACTRT2 SRSF11 ATP2C1 CHD6 ESAM MIEN1 GNMT SLC19A2
BLK SMC1A SPAG1 MRNIP IKBKB RASGRP4 MOG CASKIN2 GLTP EXOC3L4 IFNGR2 HDGF RPS20 CGNL1 CORO6 FAM241B DDX19B ZNF692 PRCP ROPN1L TAX1BP1 NR1D1

Low expression (550):
SERP2, CLEC18B, P2RX2, LDHA, PXYLP1, CCND1, ACTN1, CPNE8, CHSY1, FER, DUSP2, GPA33, LOC100506944, PCLAF, CLINT1, CCDC180, C2CD4A, AK4, ARSJ, RMDN3, POSTN, PDCD1, NAGK, TESK1, TMEM64,
ARPC3, NPRL3, CADM2, NFKBIL1, STEAP3, MED16, BAIAP2L2, PIK3C2G, RRP15, TMEM212, BUB3, NDUFB10, CRYM, HSPA2, QTGAL, AFM, ZNF711, HFM1, MEX3D, LAS1L, SYNGAP1, MESP2, ALG10, TMEM132D, ZDHHC11,
ARK2C, FANCD2OS, RPL3L, ADAM10, MN1, GZMA, SLC39A6, MORC2, TRUB1, KCNA4, FAM216A, CDC6, ZFP36L2, EXOC3, SERPINB7, CPSF4L, ZW10, RFC5, MVP, GSAP, RCOR2, CBLL1, CCDC97, MORN1, GTF2E1,
SLC44A5, CGREF1, MED10, NOL4L, ANKRD39, CCDC90B, PITPNM3, UHRF2, MAP9, PDZRN4, DPF1, VIPR1, PMEPA1, ZNF462, CASP2, RAPGEFL1, GATAD2B, CELF4, PCDHB1, KPNA7, GLDC, NEK8, CDCA4, LRRN2, MBD6,
SYNPO, RNF151, RNASE10, PHF13, AP1S3, LCN12, HOXD13, PRPF18, SARAF, CEBPE, FAM117B, MMP16, NT5DC3, ZER1, ZNF428, TMTC3, RHBDL1, SAMD12, CD2AP, PDYN, AGO1, KRTAP15-1, ABHD14A, SNAP29, MTCH1,
ZC2HC1B, SPCS2, DCX, SEPHS1, ZDHHC22, CARD6, SCN2B, OR4K1, RBM15, SH3BGRL3, SEMA6C, MRGPRG, TSPAN11, COL4A1, DRD1, GUCY1B1, ESF1, RCN1, SPATA7, OSBP, CD300LG, NIN, SPRED3, CAMK1, DRC1,
ZNF648, CELF3, CEL, GRIA1, BPIFB2, SSR4, TXN2, AVL9, SLC2A13, IGSF8, CHRDL1, OR3A3, CCDC175, OPN4, THEMIS, FAM217B, WSB2, NAGS, ROS1, BBS1, GPR132, PPEF1, ADGRB3, C16orf78, PGRMC2,
TRMT1, TMEM109, PSMB10, BRD10, LOC728763, TNFSF4, TBX3, GNB4, STX5, ST8SIA3, WIPI2, AASS, TMEM200A, LTBR, SCAI, TSPAN31, TLN1, MINAR2, MLIP, THOC5, ITM2C, HAUS2, RUSF1, PHYH, TMEM217,
ANKS3, KLHDC8B, FADS2, CAND2, TLR9, TPH2, RRAS2, DCAF15, TIMP2, RIMKLB, PTPRN2, COL9A3, EEF1B2, SCN3B, TRARG1, RRAS, AMT, DCC, ADGB, MEA1, RIN3, TMEM229A, COPZ2, PSMA1, TLCD2,
TMA7, FLRT1, ASCL1, IL20RA, NT5DC1, KHSRP, NLRC5, ZDHHC12, SH3BGRL, RD3, GAPT, LUC7L3, IRX1, EBI3, PPIL6, HTATIP2, SRP68, TICAM1, RHBDD1, RNASE2, CAMKK2, PODNL1, C14orf119, FXR2, CCNK,
ZNF319, SURF6, NADK, COPZ1, RPRM, TRIP13, VRTN, CHAC1, ALPK3, MCFD2, BOC, CCDC51, SYN2, KATNA1, TNFSF18, OR51A7, DNAH9, ZNF513, PROK2, ZSCAN22, PSIP1, TET2, PJA2, LENG1, COL8A2,
AK7, TIFA, DNASE1, NPR3, KPNB1, GATA3, D2HGDH, SMCO1, SCARF2, ASPM, AGAP2, VWA3A, NEURL4, LIN7C, PGC, TMEM50A, APOL6, MAP3K2, CLDN22, IPO5, ABL2, NFE2L1, OR10V1, LDLRAD4, KIAA0753,
TOE1, AGBL1, ALPK1, SNX10, TMEM138, OR2T6, OSGIN2, BLOC1S4, SLC35F1, SPINT2, CNPY3, HOATZ, MON1B, RPL30, TMEM107, ZNF512B, PLXNA3, CDC42EP4, USP28, OR6N1, SLC27A5, RAVER1, MYO3B, BRIP1, RGMA,
MAP3K5, MTA1, RSPH3, MARCHF4, REV3L, AP1G1, SLC16A2, TBXT, SHPRH, RIPPLY2, RAB11FIP4, CREB3, LMOD3, KCNA10, PHF2, C11orf91, MZF1, TMED9, KCNQ5, PITX2, ZNF3, METTL15, CACNA1D, YBX3, WDCP,
TBC1D21, TYROBP, ZNF790, SOCS2, MYCBP, TDP1, HNRNPC, C6orf141, BMP3, NLGN2, CTTNBP2NL, FEM1B, CHML, SCN2A, CCL13, PDGFC, CCDC138, SGSM2, HPCAL4, USP50, KCND3, PSORS1C2, PPP1R14C, MSH5, ACTN2,
UPK3B, PCDHGB4, ANKRD46, RBM7, GSTM1, RRAGD, MORF4L1, NME2, ZNF560, CXCR4, HIPK1, ZDHHC7, AKNA, PFN4, SRD5A1, C19orf18, CRMP1, H1-3, TM4SF5, PHF7, USP22, SH3RF1, KXD1, AMER3, SUN1,
DCTN4, LSP1, RAB20, FRMPD4, CPSF6, CCDC185, IFT22, TIPE1, MEIOB, STUM, PCDHGA6, C4orf46, CDH11, NEUROG2, KDM6B, MC3R, RAB3C, ZNF25, GLT1D1, DUSP14, PCDHGA3, FBXL16, TRIM8, MPEG1, PLEKHM3,
ADARB2, BATF2, RTKN2, ARFGAP2, TAS2R16, KRT4, CXADR, ARHGAP39, OR10Q1, CCDC71L, ESYT2, RPS17, CTSG, RPL35, TMEM201, DAPP1, EHHADH, MAGEB18, MPV17, ADGRA1, AMIGO2, COL8A1, AICDA, SPTSSA, CASR,
ZNF180, MYO1B, PRPH2, ARL15, POU5F2, USF3, LY86, MBOAT7, SUSD4, STK32B, IGF1, ODAD1, CEP95, NBEA, TMED3, SLC7A13, NUDCD1, CPNE2, TMEM204, KCNMB1, RPAP3, PCMTD2, SAG, XPR1, TOLLIP,
EFCC1, ZSCAN26, RTL5, HCAR1, PPP1R2, EVX1, CTDSP2, SUCLG2, BRINP2, NET1, GGNBP2, PHOX2A, NSD3, XRN1, HSPA12B, MMD2, FAM135A, SYNGR2, SOX12, MDM4, DRD3, CCER1, DIS3L2, DYM, KRT28,
R3HDM1, SRD5A2, TFAP2C, GRB2, DENND1A, ATAD5, C1orf50, H3C15, TEX264, MAP2K1, SLC13A4, PDE8A, PTDSS1, FAM181B, NOL4, BPTF, ZEB1, DYNLT1, ACOT4, HRH3, PPP1R1B, NHLRC2, TMC3, TGS1, POU5F1,
GEMIN5, CSNK2A2, IP6K1, APOA1, SMAD9, CAMSAP2, TTC1, C5orf15, PCP2, CPSF1, COL5A1, CHCHD3, UBA2, TCN2, VWDE, OVCA2, DNAL1, TP53I13, NDUFA7, ZNF804B, CNNM4, NWD2, RIT1, CD69, PRRC2B
